regulation of Rap protein signal transduction
Drosophila melanogaster, Gene Ontology annotations

Any process that modulates the frequency, rate or extent of Rap protein signal transduction.

Identifier: GO:0032487
Parent terms: is a regulation of small GTPase mediated signal transduction
Regulates: regulates Rap protein signal transduction
Aspect: biological process
Evidence codes: IGI genetic interaction

Genes annotated directly (1):
- Epac (Exchange protein directly activated by cAMP): involved in, IGI with Rap1 PMID:15856025
